NAD transmembrane transporter activity
Rattus norvegicus, Gene Ontology annotations

Enables the transfer of NAD from one side of a membrane to the other.

Identifier: GO:0051724
Synonyms: NAD (oxidized) transporter activity; NAD (reduced) transporter activity; NAD+ transporter activity; NADH transporter activity; nicotinamide adenine dinucleotide transmembrane transporter activity; oxidized NAD transporter activity
Parent terms: is a adenine nucleotide transmembrane transporter activity
Aspect: molecular function
Evidence codes: IBA biological aspect of ancestor; IEA electronic annotation; ISO sequence orthology; ISS sequence or structural similarity

Genes annotated directly (5):
- Slc25a17 (solute carrier family 25 member 17): enables, IEA; ISO
- Slc25a47 (solute carrier family 25, member 47): enables, ISS; ISO
- Slc25a51 (solute carrier family 25, member 51): enables, ISS; IBA; ISO
- Slc25a51l1 (solute carrier family 25, member 51 like 1): enables, IBA; ISO
- Slc25a52 (solute carrier family 25, member 52): enables, IBA; ISO
